# coenzyme A biosynthetic process

Organism: Homo sapiens
Source: Harmonizome dataset GO Biological Process Annotations 2023
Set type: biological process
Association: gene-biological process associations from curated gene annotations
Measurement: association by literature curation

The chemical reactions and pathways resulting in the formation of coenzyme A, 3'-phosphoadenosine-(5')diphospho(4')pantatheine, an acyl carrier in many acylation and acyl-transfer reactions in which the intermediate is a thiol ester. (Gene Ontology, GO_0015937)

Genes (11):
ACAT1, ACOT7, COASY, DCAKD, PANK1, PANK2, PANK3, PANK4, PPCDC, PPCS, SLC25A16

Link: http://amigo.geneontology.org/amigo/term/GO_0015937
